Organism: Mus musculus
Source: Mouse Genome Informatics, Mammalian Phenotype annotations of single-gene genotypes

Genes whose perturbation gives this phenotype (3):
- Hspg2 (perlecan (heparan sulfate proteoglycan 2)): Hspg2<tm1Ref>/Hspg2<tm1Ref> PMID:12818570
- Ltbp1 (latent transforming growth factor beta binding protein 1): Ltbp1<tm2Veto>/Ltbp1<tm2Veto> PMID:17804598
- Plxnd1 (plexin D1): Plxnd1<tm1Joe>/Plxnd1<tm1Joe> PMID:15239958

Phenotype: abnormal ascending aorta and coronary artery attachment
any anomaly of the connection site of any or all of the coronary arteries to the ascending aorta
Identifier: MP:0010472
Parent terms: is a abnormal coronary artery morphology; is a abnormal ascending aorta morphology
